# cytoplasmic side of endoplasmic reticulum membrane

Organism: Bos taurus
Source: Gene Ontology annotations
Aspect: cellular component
Evidence codes: IBA biological aspect of ancestor; IEA electronic annotation; ISS sequence or structural similarity

The leaflet of the endoplasmic reticulum membrane that faces the cytoplasm, including any protein embedded in, attached to, or peripherally associated with it.

Genes annotated directly (2):
- ITPR3 (inositol 1,4,5-trisphosphate receptor type 3): located in, IEA; ISS
- SPPL3 (signal peptide peptidase like 3): is active in, IBA

Genes annotated directly: is active in, IEA (11):
ALG14, ALG2, ALG5, CERS4, CERS5, DEGS1, FDFT1, HMGCR, KDSR, LSS, SPTSSA

Genes annotated directly: located in, IEA (5):
EPM2A, EPM2AIP1, HM13, PTPN1, SPPL2B

Further genes annotated to more specific terms (4):
- RPS26 (ribosomal protein S26)
- RPL27 (ribosomal protein L27)
- RPS28 (ribosomal protein S28)
- RPS29 (ribosomal protein S29)

Identifier: GO:0098554
Parent terms: is a cytoplasmic side of membrane; part of endoplasmic reticulum membrane
Child terms with annotated genes: cytoplasmic side of rough endoplasmic reticulum membrane (5)
